GRP
Homo sapiens, Harmonizome dataset Pathway Commons Protein-Protein Interactions

gastrin-releasing peptide. This gene encodes a member of the bombesin-like family of gastrin-releasing peptides. Its preproprotein, following cleavage of a signal peptide, is further processed to produce either the 27 aa gastrin-releasing peptide or the 10 aa neuromedin C. These smaller peptides regulate numerous functions of the gastrointestinal and central nervous systems, including release of gastrointestinal hormones, smooth muscle cell contraction, and epithelial cell proliferation. These peptides are also likely to play a role in human cancers of the lung, colon, stomach, pancreas, breast, and prostate. Alternative splicing results in multiple transcript variants encoding different isoforms. [provided by RefSeq, Jul 2008] (NCBI Entrez Gene Database, 2922)

Link: http://www.ncbi.nlm.nih.gov/gene/2922
Set type: interacting protein
Association: protein-protein associations from low-throughput or high-throughput protein-protein interaction data
Measurement: association by data aggregation

Genes (5):
- GRPR (gastrin releasing peptide receptor)
- MEP1A (meprin A subunit alpha)
- GCG (glucagon)
- MEP1B (meprin A subunit beta)
- DPP4 (dipeptidyl peptidase 4)
